Organism: Mus musculus
Source: CellMarker 2.0
Tissue: Lung
Condition: normal

Marker genes (7):
- Cd209a (CD209a antigen): experiment (PMID 32531238)
- Cd74 (CD74 antigen (invariant polypeptide of major histocompatibility complex, class II antigen-associated)): experiment (PMID 32531238)
- Clec9a (C-type lectin domain family 9, member a): experiment (PMID 33599610)
- Fit3: experiment (PMID 33599610)
- Itgax (integrin alpha X): experiment (PMID 15255967, 28337868, 31829999, 32127444)
- MHCII: experiment (PMID 31829999, 32127444)
- Tlr9 (toll-like receptor 9): experiment (PMID 28337868)

Cell type: Dendritic cell, Lung
Cell Ontology: CL:0000451
Papers: In situ analysis of lung antigen-presenting cells during murine pulmonary infection with virulent Mycobacterium tuberculosis. International journal of experimental pathology 2004 (PMID 15255967) | Inflammation in lung after acute myocardial infarction is induced by dendritic cell-mediated immune response. Journal of biological regulators and homeostatic agents 2017 (PMID 28337868) | Soluble PD-L1 improved direct ARDS by reducing monocyte-derived macrophages. JCI insight 2019 (PMID 31829999) | Heterosubtypic Protection Induced by a Live Attenuated Influenza Virus Vaccine Expressing Galactose-α-1,3-Galactose Epitopes in Infected Cells. mBio 2020 (PMID 32127444) | Macrophage Subpopulation Dynamics Shift following Intravenous Infusion of Mesenchymal Stromal cell. Molecular therapy : the journal of the American Society of Gene Therapy 2020 (PMID 32531238) | Short-term exposure to intermittent hypoxia leads to changes in gene expression seen in chronic pulmonary disease. eLife 2021 (PMID 33599610)
